Organism: Mus musculus
Source: DrugCentral

Targets (5):
- Abl1 (Abl proto-oncogene 1, non-receptor tyrosine kinase): pIC50 6.65; kinase
- Braf (B-Raf proto-oncogene, serine/threonine kinase): pIC50 6.89; kinase
- Flt4 (FMS-like tyrosine kinase 4): inhibitor; pIC50 7.7; kinase
- Kdr (kinase insert domain protein receptor): pIC50 7.82; kinase
- Pdgfrb (platelet derived growth factor receptor, beta polypeptide): inhibitor; pIC50 7.24; kinase

Compound: sorafenib
